VIRMA
Homo sapiens, miEAA, miRTarBase mature

microRNAs (3):
hsa-miR-615-3p, hsa-let-7b-5p, hsa-miR-877-3p
